Disease: Usher syndrome type 2C
Species: Xenopus tropicalis
Database: Alliance of Genome Resources disease annotations
Description: An Usher syndrome type 2 that has material basis in homozygous or compound heterozygous mutation in the ADGRV1 gene on chromosome 5q14.
Identifier: DOID:0110839
Synonyms: USH2C; Usher syndrome IIC; Usher Syndrome, Type IIC
Parent terms: is a digenic disease; is a Usher syndrome type 2
Evidence codes: IEA electronic annotation

Associated genes (3):
- adgrv1 (adhesion G protein-coupled receptor V1): implicated via orthology, IEA based on ADGRV1 (Hsa), Adgrv1 (Mmu)
- pdzd7 (PDZ domain containing 7): implicated via orthology, IEA based on PDZD7 (Hsa)
- slc4a7 (solute carrier family 4, sodium bicarbonate cotransporter, member 7): implicated via orthology, IEA based on Slc4a7 (Mmu)
